Relations of Homo sapiens TCERG1 in MSigDB transcription factor motif sets, through Pathway Commons

TCERG1 has its expression controlled by ARNT; ESRRA; ETS1; ETS2; LEF1; MAX; MYC; STAT1.